Localized vitiligo
Homo sapiens, DisGeNET, all sources

UMLS: C1304469
Class: Disease or Syndrome

Score below 0.1, mostly text-mined (9):
CRP, HLA-DQA1, HLA-DRB1, IL2, IL17A, TNF, IL22, MYG1, RBM45
